Organism: Gallus gallus
Source: Gene Ontology annotations
Aspect: molecular function
Evidence codes: IEA electronic annotation

Genes annotated directly (2):
- B4GALNT3 (beta-1,4-N-acetyl-galactosaminyltransferase 3): enables, IEA
- B4GALNT4 (beta-1,4-N-acetyl-galactosaminyltransferase 4): enables, IEA

GO term: N-acetyl-beta-glucosaminyl-derivative 4-beta-N-acetylgalactosaminyltransferase activity
Catalysis of the reaction: an N-acetyl-beta-D-glucosaminyl derivative + UDP-N-acetyl-alpha-D-galactosamine = an N-acetyl-beta-D-galactosaminyl-(1->4)-N-acetyl-beta-D-glucosaminyl derivative + UDP + H+.
Identifier: GO:0033842
Synonyms: N-acetyl-beta-glucosaminyl-glycoprotein 4-beta-N-acetylgalactosaminyltransferase activity
Parent terms: is a acetylgalactosaminyltransferase activity
